Gene set: hsa-miR-34a
Species: Homo sapiens
Database: Harmonizome dataset TargetScan Predicted Conserved microRNA Targets
Link: http://www.targetscan.org/cgi-bin/targetscan/vert_70/targetscan.cgi?mirg=hsa-miR-34a
Set type: microRNA
Association: target gene-microRNA associations predicted using conserved miRNA seed sequences
Measurement: association by computational motif search

Genes (652):
FGD6, TASOR, NAV3, ZDHHC17, OLIG3, TGIF2, PKP4, PPFIA1, RRAS, BRINP1, TAF5, SHKBP1, TRIM67, GOLPH3L, LRRC40, CCNE2, GABRA3, ALG13, TTC19, STRN3, ZNF281, RGS17, PLAG1, TMEM255A, MSL2,
CR2, DNAJC24, BMP3, AXL, DDX17, IL6R, SATB2, FCSK, FBXO30, OSGIN2, ZNF644, GNAO1, MYCN, PREB, LEF1, HSPA1B, ALDOA, AREG, FUT8, E2F5, ZDHHC16, UBP1, INA, CERS6, PNOC,
GMNC, SIDT1, JCAD, TBCK, PLEKHH2, LMBR1L, DNAJB1, FLOT2, SLC25A27, ORMDL3, EML5, RTN4RL1, ANHX, ZNF304, ZNF641, MEX3C, NRIP3, VPS37B, SGPP1, TPD52, ASIC2, CUEDC1, PPP1R11, E2F3, ABRAXAS2,
ESYT3, NDUFC2, MAP2K1, ACTL10, MTUS1, HCN3, TNRC18, SERPINF2, KCNK3, DGKZ, SAMD12, PGM1, FAM76A, DORIP1, CASP2, CORO1C, SMIM15, ARHGAP36, DHRS13, MTCL2, PDE7B, ADO, PPP2R3A, DIPK2A, ARHGAP44,
SYT1, XPO5, CACNA1E, CACNB3, GAS1, SYN2, TRIM41, PHF24, DPP3, GCH1, PALM2AKAP2, VAMP2, SLC5A3, DRC7, MGAT4A, DGKI, RCAN1, TSN, LGR4, SLCO3A1, JAKMIP1, NOTCH1, RPS6KL1, ZCCHC17, MTA2,
DPYSL4, CSF1R, ARPP19, COL12A1, VAT1, CA7, ACSL4, LDHA, PPP1R16B, MGAT5B, SNX15, PDGFRA, KIAA1217, AGO4, NUMBL, GRM7, CLOCK, ABCD1, MBP, ZMYM4, PACS1, IGSF1, FAT4, CHMP7, BRPF3,
SLC38A12, RAP1GDS1, SLC2A4RG, PPARGC1B, SAR1A, ATG4B, FOSL1, STX17, GALNT7, SEMA4C, ADAMTSL4, FGF23, IRF1, GMFB, DMWD, LIMD2, LRRTM2, EPN2, FOSB, NR4A2, CBFA2T3, CAPN6, MPP2, MARCHF5, KDM4C,
RALGDS, ATMIN, ASB1, WASF1, POGZ, TOM1, TRANK1, GPR158, NCDN, PURB, DAAM1, MET, SNTB2, ABTB3, PRKCE, UHRF2, DLL1, SLC30A3, FOXP1, STX1A, KIAA1210, HSBP1, C2CD4A, NAV1, FKBP1B,
SOX4, MIDEAS, NTN4, FOXJ2, NETO1, ERGIC1, TMEM164, KDM7A, LMTK3, ACSL1, HTR2C, MMAB, PLA2G15, CNTN2, PEA15, PIP5K1A, CTNND2, CPLX2, ARID4B, NRN1, CADM4, LRRC7, MLLT3, AHCYL2, TMEM200B,
ELMOD1, ACBD3, AKAP6, MYH9, CNTNAP2, LMAN2L, TMEM250, MRPL52, NRXN2, FOXG1, SDK2, TMEM109, VTI1A, ZIC5, AAGAB, ADD2, AMER1, SGTA, FBXO10, GK5, LYPLAL1, TMCC3, RALGPS2, DCX, CFAP418,
CAMTA1, GPR22, SLC4A7, ITSN1, KCNQ3, TBL1XR1, SLC2A13, AK3, PIP4P2, STK38L, SVOP, PTPRM, EVI5L, ANK2, CRTC1, FNDC3B, FOXQ1, ZYG11B, RASGRP4, CRHR1, ZFHX4, CACNG2, MCIDAS, ZC3H4, LGI1,
RORA, SPEG, CNTNAP1, FAM167A, MPPED2, SEMA4B, GPR85, SLC7A2, SHANK3, GRID1, GREM2, PCLO, ZBTB46, POU2F1, ARHGAP1, MIGA2, FAT3, SRPRA, SGSM2, BMP8B, VTCN1, CHD1, GDAP1L1, CHST12, GPR12,
FRMD4A, SVIP, SIRT6, BCL2, MAPK13, PLCG1, AFF2, MARCHF8, TAF4B, NSD1, CALN1, SLC44A2, JAG1, SYT9, USF1, JMJD1C, FAT2, KLHDC3, IRF2BP2, PARP8, NCOA1, TSHZ2, SCML2, PID1, ZNF282,
PIGZ, PTPRD, SEMA4F, ANK3, ATXN7, ARHGAP26, MTMR9, CALCR, PGAP4, ADAM22, RBFOX2, AGTRAP, RAE1, BCL11B, COPS7B, TMEM97, PPP1R10, MBD6, PHF19, YY1, HOOK3, DCP1A, ANP32A, STAC2, FAM117B,
RELN, SATB1, GLRA3, NOS1AP, HECW2, PEG10, NMT2, CCDC88A, ZDHHC23, AFF4, FOXN3, RSPO4, SIX3, TMEM184B, TMEM52B, RPS6KA4, IGFBP3, PRKD1, LMAN1, TBC1D13, SMAD4, SLC6A1, RIC8B, ALCAM, CYTH4,
MARCKSL1, SIDT2, VPS37A, CTTNBP2NL, ADIPOR2, RET, HK1, PGAP2, FOXP2, RTF1, HNF4G, SYNJ1, CDIP1, YTHDC1, MAP1A, UNG, ESRRA, DNAJB2, DOCK3, ARHGEF3, FOXN2, LRCH1, WTAP, KCNH7, TNRC6B,
CPD, DIXDC1, VWA5B2, NAPEPLD, AGAP2, PLOD1, INHBB, SRC, GABBR2, TBC1D30, TFCP2L1, TM9SF3, TMEM167B, APH1A, USP24, SPCS2, RAP1GAP, TRIM9, SURF4, PGF, SNX4, AP1S2, MYRIP, SERPINE1, DCAF7,
CELF3, EHD4, MAP4K4, FUT9, PKIA, FNDC8, UBE2G1, ORAI3, ARID4A, TP73, BNC2, AMPD2, ANKS1A, OXSR1, ROCK1, ITGB8, JADE2, RHOV, SCN2B, PCNX1, GLCE, MLLT1, CDC25A, SLC27A4, SCN1A,
ANKRD52, SLC31A2, COPZ1, AK4, ASPHD2, PARD6B, KITLG, CELF6, ZNF275, CCNJL, EFNB1, MTF1, PDGFRB, RGMB, KIAA0753, GSG1, SP2, NAP1L5, WSCD2, TBC1D25, LMNB2, TNP1, PDCD4, PAG1, SZRD1,
SIPA1, NFE2L1, PODXL, BAZ2A, LZTS3, XYLT1, LHPP, TMEM201, ACTR1A, DNAJC16, ATP1A2, USP31, LINC02694, TOX, SEPTIN3, NCEH1, SKI, B4GALT2, AFF3, F2RL2, CDKN1C, TRARG1, PPP1R9B, ELL2, GAB1,
SNX30, EEA1, PGRMC2, DCAF11, TFDP2, TSPAN18, ACVR2B, NOTCH2, SLC6A17, CPEB2, CAMSAP1, MYADM, SLC7A6, RNF34, FNDC5, ZFTA, SPRN, HNRNPUL2, INKA2, UBR1, ERLIN1, TANC2, LRRC55, MAPT, RARB,
VCL, TCF12, SDHC, CSMD1, MDM4, CREB3L1, CDK6, TP53INP2, NAV2, DAB2IP, HYCC2, NR2C2, CACNB1, MCFD2, RNF169, ZNF287, GNAI2, WNT1, MAZ, SYVN1, TMEM33, SHE, CTNND1, ATG9A, FBXO41,
PPM1A, ADCY5, NKTR, C3orf62, GPX8, VPS37D, PDE4B, CAPN5, ADAMTS10, KLC2, CTDSPL, SLC16A2, RNF41, NCOR2, ABR, CCND1, SLC12A2, NAA50, STN1, PKNOX1, ZER1, POFUT1, MON2, RALGPS1, NECTIN1,
SFMBT2, RNF213, GRHL2, HS2ST1, CNOT6, CREBRF, GIGYF1, ST8SIA3, ASPNAT, FAM107A, CTDSP2, SPRED1, KMT2D, TOB2, RNF44, OTUD3, ITGA10, DSEL, CNOT6L, ATXN7L3, PSD3, ZSCAN29, PCYOX1, SRCIN1, TSPAN14,
TMOD2, DOK6, WDR37, ADAT2, PAPPA, RAB11FIP4, NDST1, ERP44, KCNN3, NEDD4L, CACNA2D2, PDXK, MINAR1, RANBP10, RELT, ARK2C, TENT5A, TNKS, NEUROD2, BCL9L, CREB5, UBN2, SOCS4, RAB36, RAPH1,
ATF7, SHISA7, C3orf70, GFRA1, ONECUT2, JPH3, FAIM2, MLEC, GRSF1, RIMS4, CUX1, ADGRL1, UCK2, C1orf21, PDK3, ABLIM1, NPTX1, RIMS3, SPRY3, ATXN7L3B, ERC1, ZC3H7B, SBK1, NEURL1B, NOS1,
GATAD2B, CSNK1G1
